GO term: protein C inhibitor-PLAT complex
Species: Rattus norvegicus
Database: Gene Ontology annotations
Description: A heterodimeric protein complex that contains protein C inhibitor (SERPINA5) and tissue-type plasminogen activator (PLAT); formation of the complex inhibits the serine protease activity of tissue-type plasminogen activator.
Identifier: GO:0036026
Synonyms: PCI-PLAT complex; plasma serine protease inhibitor-PLAT complex; protein C inhibitor-tissue-type plasminogen activator complex; protein C inhibitor-tPA complex; serpin A5-PLAT complex; SERPINA5-PLAT complex
Parent terms: is a serine protease inhibitor complex
Aspect: cellular component
Evidence codes: ISO sequence orthology

Genes annotated directly (1):
- Serpina5 (serpin family A member 5): part of, ISO
